Organism: Homo sapiens
Source: CellMarker 2.0
Tissue: Peritoneal fluid
Condition: normal

Marker genes (1):
- CD4 (CD4 molecule): experiment (PMID 31907005)

Cell type: T helper(Th) cell, Peritoneal fluid
Papers: Mass cytometry analysis reveals a distinct immune environment in peritoneal fluid in endometriosis: a characterisation study. BMC medicine 2020 (PMID 31907005)
